Disease: peroxisome biogenesis disorder 4A
Species: Danio rerio
Database: Alliance of Genome Resources disease annotations
Description: A Zellweger syndrome that has material basis in homozygous or compound heterozygous mutation in the PEX6 gene on chromosome 6p21.1.
Identifier: DOID:0080479
Synonyms: PBD4A; PEROXISOME BIOGENESIS DISORDER 4A (ZELLWEGER); peroxisome biogenesis disorder, complementation group 4
Parent terms: is a peroxisomal biogenesis disorder; is a Zellweger syndrome
Evidence codes: IEA electronic annotation

Associated genes (1):
- pex6 (peroxisomal biogenesis factor 6): implicated via orthology, IEA based on PEX6 (Hsa)
